Organism: Mus musculus
Source: miEAA, GO Annotations indirect mature

microRNAs (15):
mmu-let-7b-5p, mmu-miR-124-3p, mmu-miR-133a-3p, mmu-miR-1a-3p, mmu-miR-20a-5p, mmu-miR-21a-5p, mmu-miR-223-3p, mmu-miR-301b-3p, mmu-miR-330-5p, mmu-miR-340-5p, mmu-miR-362-5p, mmu-miR-5104, mmu-miR-590-5p, mmu-miR-758-3p, mmu-miR-9-5p

microRNA set: modification of synaptic structure (GO:0099563)
